ANKAR
Homo sapiens, miEAA, NPInter mature

microRNAs (44):
- hsa-miR-450b-3p
- hsa-miR-485-3p
- hsa-miR-3074-3p
- hsa-miR-181b-5p
- hsa-miR-539-3p
- hsa-miR-335-3p
- hsa-miR-545-3p
- hsa-miR-323a-3p
- hsa-miR-3121-3p
- hsa-miR-892c-3p
- hsa-miR-567
- hsa-miR-4676-3p
- hsa-miR-3189-3p
- hsa-miR-508-3p
- hsa-miR-4320
- hsa-miR-99b-3p
- hsa-miR-148a-3p
- hsa-miR-376a-3p
- hsa-miR-655-3p
- hsa-miR-3127-5p
- hsa-miR-2054
- hsa-miR-376b-3p
- hsa-miR-100-3p
- hsa-miR-621
- hsa-miR-33a-3p
- hsa-miR-885-3p
- hsa-miR-769-3p
- hsa-miR-340-5p
- hsa-miR-618
- hsa-miR-582-3p
- hsa-miR-517-5p
- hsa-miR-889-3p
- hsa-miR-384
- hsa-miR-4277
- hsa-miR-361-3p
- hsa-miR-1284
- hsa-miR-181d-5p
- hsa-miR-452-3p
- hsa-miR-337-3p
- hsa-miR-466
- hsa-miR-99a-3p
- hsa-miR-501-3p
- hsa-miR-219a-1-3p
- hsa-miR-374a-3p
